GO term: triglyceride biosynthetic process
Species: Caenorhabditis elegans
Database: Gene Ontology annotations
Description: The chemical reactions and pathways resulting in the formation of a triglyceride, any triester of glycerol.
Identifier: GO:0019432
Synonyms: triacylglycerol biosynthesis; triacylglycerol biosynthetic process; triglyceride anabolism; triglyceride biosynthesis; triglyceride formation; triglyceride synthesis
Parent terms: is a triglyceride metabolic process; is a acylglycerol biosynthetic process
Aspect: biological process
Evidence codes: IBA biological aspect of ancestor

Genes annotated directly: involved in, IBA (6):
- K07B1.4 (Acyltransferase)
- dgat-2 (Acyltransferase)
- Y53G8B.2 (Acyltransferase)
- acl-6 (Phospholipid/glycerol acyltransferase domain-containing protein;putative glycerol-3-phosphate acyltransferase, mitochondrial)
- dgtr-1 (Acyltransferase)
- lpin-1 (LNS2/PITP domain-containing protein)
